# Stargardt disease

Organism: Mus musculus
Source: Rat Genome Database disease ontology annotations
Evidence codes: IAGP association of genotype and phenotype; ISO sequence orthology

An age related macular degeneration that is characterized by progressive vision loss usually to the point of legal blindness.

Genes annotated directly (18):
- Abca4 (ATP-binding cassette, sub-family A member 4): IAGP from MouseDO; ISO from CTD; ISO from ClinVar PMID:10090887; 1 more
- Abcb4 (ATP-binding cassette, sub-family B member 4): ISO from ClinVar PMID:12891548
- Best1 (bestrophin 1): ISO from ClinVar PMID:10854112
- Cngb3 (cyclic nucleotide gated channel beta 3): ISO from ClinVar PMID:15161866; ISO from ClinVar PMID:15712225
- Col2a1 (collagen, type II, alpha 1): ISO from ClinVar PMID:16752401
- Crb1 (crumbs family member 1, photoreceptor morphogenesis associated): ISO from ClinVar
- Crx (cone-rod homeobox): ISO from ClinVar PMID:30718709
- Elac2 (elaC ribonuclease Z 2): ISO from ClinVar PMID:28492532
- Elovl4 (ELOVL fatty acid elongase 4): IAGP from MouseDO; ISO from ClinVar PMID:28492532
- Flvcr1 (feline leukemia virus subgroup C cellular receptor 1): ISO from ClinVar PMID:30718709
- Lrit3 (leucine-rich repeat, immunoglobulin-like and transmembrane domains 3): ISO from ClinVar PMID:27428514
- Mfsd8 (major facilitator superfamily domain containing 8): ISO from ClinVar PMID:25333361
- Prom1 (prominin 1): ISO from ClinVar PMID:10205271; ISO from ClinVar PMID:17605048
- Prph2 (peripherin 2): ISO from ClinVar PMID:10193525; ISO from ClinVar PMID:10627133
- Rp1l1 (retinitis pigmentosa 1 homolog like 1): ISO from ClinVar PMID:25741868
- Rp2 (retinitis pigmentosa 2 homolog): ISO from ClinVar PMID:25741868
- Ski (ski proto-oncogene): ISO from ClinVar PMID:25326637
- Snrnp200 (small nuclear ribonucleoprotein 200 (U5)): ISO from ClinVar PMID:30718709

Further genes annotated to more specific terms (2):
- Rdh8 (retinol dehydrogenase 8)
- Fgfr1 (fibroblast growth factor receptor 1)

Identifier: DOID:0050817
Synonyms: juvenile macular degeneration; Stargardt's disease; Stargardt macular degeneration; STGD
Parent terms: is a age related macular degeneration
Child terms with annotated genes: Stargardt disease 3 (3); Stargardt disease 4 (1); Stargardt disease 5 (1); Stargardt disease 1 (6)
